# MELHO

Organism: Homo sapiens
Source: Harmonizome dataset CCLE Cell Line Gene CNV Profiles
Set type: cell line
Association: gene-cell line associations by copy number variation of gene across cell lines
Measurement: copy number variation by microarray

Human melanoma; established from the primary tumor of a woman with melanoma in 1976; cells express mRNA of the oncogene c-myc. (BRENDA Tissue and Enzyme Source Ontology, BTO_0001587)

High copy number (455):
FRMD4B MITF RABL2B ACR RPL23AP82 LOC100272216 GTF2H2C GTF2H2C_2 PPP6R2 DENND6B MAPK12 HDAC10 PLXNB2 MAPK11 TUBGCP6 SELENOO SAMM50 PNPLA5 SULT4A1 PNPLA3 SACK1F LOC100130899 GRAP2 TNRC6B CHKB-CPT1B
CPT1B SHANK3 KIAA0930 SMC1B SIRAL2 MIR1249 UPK3A RIBC2 FBLN1 LINC00207 SHISAL1 RTL6 CHKB-DT CHKB WNT7B LOC730668 LINC00229 MIR4762 ATXN10 ADSL CHADL MIOX LMF2 ADM2 SCO2
NCAPH2 TYMP SBF1 SYCE3 KLHDC7B TRABD PANX2 PARVG PARVB PHF21B MCHR1 MIR1281 L3MBTL2 ARSA MAPK8IP2 NUP50-DT NUP50 LEPR GSTT1 LOC391322 SGSM3 GSTTP2 RANGAP1 GUSBP3 DNAJB7
MIR4766 ST13 PDGFB ENTHD1 MIEF1 RPS19BP1 ATF4 CACNA1I SNORD43 SNORD83B RPL3 SNORD139 SNORD83A ERC1 TOB2 PHF5A PMM1 CSDC2 POLR3H TEF ACO2 RBX1 XPNPEP3 MIR658 MIR659
GALR3 ANKRD54 H1-0 GCAT TRIOBP CBX6 MRTFA NPTXR DNAL4 FAM227A CBY1 TOMM22 JOSD1 SUN2 GTPBP1 SNU13 DESI1 XRCC6 CBX7 APOBEC3H APOBEC3F APOBEC3G MOV10L1 MLC1 DMC1
KDELR3 DDX17 KCNJ4 SLC25A17 EP300 LOC100506472 TAB1 MGAT3 SYNGR1 APOBEC3A STEAP1B ZC3H7B EIF3L MIR4534 SOX10 POLR2F CIMAP1B IL17REL MAFF C22orf23 TMEM184B CSNK1E APOBEC3A_B PIM3 CRELD2
PRR5 MICALL1 SLC16A8 PICK1 BAIAP2L2 ALG12 LINC00898 RGPD4 C2orf80 ARHGAP8 NAP1L4 CARS1 PHLDA2 SNORA54 SLC67A1-AS SLC67A1 MRGPRG-AS1 MRGPRG MRGPRE CDPF1 OSBPL5 SBF2 MIR3201 PRR34 PRR34-AS1
OR7E12P ZNF195 LOC284933 GTSE1-DT PKDREJ TTC38 TRMU GTSE1 CELSR1 MIR3619 SEC14L1P1 ALKBH3-AS1 ALKBH3 LINC00899 GRAMD4 GTF2H2 LOC647859 PLA2G6 MIR4763 MIRLET7B MIRLET7A3 ALX4 C11orf96 ACCSL CERK
TBC1D5 MIR4535 PPARA MIRLET7BHG ACCS EXT2 HLA-A TSSC2 TBC1D22A MIR4273 DKK3 TAFA5 LINC00960 FRG2C HSD17B12 MIR3667HG ADAMTS9 MAGI1-AS1 HBS1L FAM86DP R3HDM1 USP47 MIR548AU LINC01310 MIR1324
NMRK1 OSTF1 RSL1D1 GSPT1 HCG4B CARNMT1 C9orf40 LITAF ADAMTS9-AS2 LRIG1 RORB MAGI1 CATSPER1 BANF1 EIF1AD CST6 SNN TRPM6 LOC400927 PRR5-ARHGAP8 LINC00298 KBTBD8 MIR4272 KNOP1 ZBED4
RMI2 CCP110 VPS35L SLC25A26 TXNDC11 OSTC ETNPPL RPL34 EBLN2 LINC00870 GPRC5B BCAR4 SUCLG2 LOC90834 CNTN3 BRD1 PCSK5 RPL34-DT SF3B2 GAL3ST3 COL25A1 ZC3H7A ZNF717 IQCK RPS5
SHQ1 SP140L TAFA4 MIR1284 ROBO1 PROK2 GPR27 MIR1260B JRKL GXYLT2 CCDC82 PPP4R2 ARL6IP1 RPS15A EIF4E3 RYBP NUTM2A-AS1 PDZRN3 SIRPB1 SMG1 JRKL-AS1 MIR3136 TMF1 TAFA1 TMC7
PACS1 COQ7 PRSS27 FOXP1 MTRNR2L4 OR2C1 ZSCAN32 ZNF174 ZNF597 NAA60 C16orf90 MIAT MIR548J HLA-H MPPED1 ROBO2 UBA3 EOGT EFCAB6 EFCAB6-AS1 ITPRIPL2 MCAT BIK NTN3 TBC1D24
TEDC2 MIR3178 AMDHD2 ATP6V0C CEMP1 ABCA17P CCNF NUDT8 MEFV OR1F1 ZNF200 OR1F2P IFT38 ZNF263 ZNF75A TIGD7 LINC00921 CRYBA4 TFIP11 HPS4 SRRD TPST2 NAGA PHETA2 MAML2
SHLD2P3 LMOD3 ARL6IP5 TTLL12 MIR33A TTLL1 PACSIN2 BRICD5 ECI1 E4F1 DNASE1L2 PGP LINC01010 TSPO ZSCAN10 ZNF213 ZNF205-AS1 ZNF205 PRSS21 ELOB SRRM2 PRSS33 ZG16B PRSS41 FLYWCH2
PRSS30P KREMEN2 FLYWCH1 SRRM2-AS1 TBX10 ALDH3B2 PRSS22 ACY3 ASPHD2 SMDT1 NDUFA6 CRYBB1 ST3GAL6-AS1 CARNS1 PPP1CA TBC1D10C ARFGAP3 ATP5MGL IMMP2L MIR940 RNPS1 MIR3677 MIR4717 ABCA3 WBP2NL
HCFC1R1 CLDN9 CLDN6 TNFRSF12A PAQR4 PKMYT1 GREP1 BICDL2 THOC6 LOC100128770 MMP25 IL32 SGK1 NFAM1 SCUBE1 SEPTIN3 RPS6KB2 CORO1B PTPRCAP RAD9A GPR152 RNU12 ST3GAL6 CCDC134 CYB5R3
A4GALT DOC2GP SNRPD3 LRRC75B SMIM45 LOC100128531 TNFRSF13C CRYBB2 SHISA8 GUCD1 CABP2 TMEM134 PITPNM1 CDK2AP2 AIP CABP4 CENPM DCBLD2 C22orf46P OGFRP1 TCF20 POM121L10P NDUFV1 GSTP1 BCRP3
GGT1 POLDIP3 CRYBB3 LHFPL7 SREBF2

Low copy number (453):
CHST12, IPO11, FGFR2, HS3ST4, LINC00673, SHTN1, OR51A2, TSPAN15, LINC00693, SPATA31A1, OR51A4, TENM2, SLC39A12, OR2T27, POMZP3, LOC100133091, CAMKMT, GUSBP9, NAIP, RYR2, PDCD11, SART1, TSGA10IP, RNASEH2C, KAT5,
AP5B1, C11orf68, DRAP1, SNX32, CTSW, FIBP, CCDC85B, FOSL1, MUS81, KCNK7, CWF19L2, PRKG1, AKT3, PKD1L2, LINC01347, CFL1, SCYL1, EHBP1L1, FAM89B, ZNRD2-DT, ZNRD2, MOCS2, LOC257396, SIPA1, RELA,
MIR4690, MIR4489, MAP3K11, LTBP3, MALAT1, MIR612, CDC42EP2, NEAT1, OVOL1, PLAAT5, PCNX3, EFEMP2, POLA2, MAJIN, GPHA2, SNX15, ARL2-SNX15, SAC3D1, NAALADL1, BATF2, ARL2, TM7SF2, ZNHIT2, CDCA5, ZFPL1,
VPS51, HNRNPU, SCGB1A1, AHNAK, SCGB1D2, SCGB1D1, SCGB2A1, FTH1, SLC22A9, SLC22A10, ZBTB18, POLR2G, TMEM179B, TMEM223, TAF6L, LINC01341, SNORD30, SNORD22, SNORD25, SLC3A2, SNORD29, SNORD31, SNORD27, SNHG1, SNORD28,
SNORD26, ZBTB3, OR2T29, HNRNPUL2, TTC9C, HNRNPUL2-BSCL2, FRMD8, SLC22A6, CHRM1, SNTG1, GANAB, INTS5, UBXN1, TUT1, CSKMT, SNORA57, UQCC3, ROM1, C11ORF48, B3GAT3, EEF1G, LRRN4CL, BSCL2, GNG3, PPP2R5B,
CDC42BPG, FAU, MRPL49, SYVN1, CATSPERH, EHD1, SLC22A20P, MIPEPP3, ADSS2, MIR611, TMEM258, FEN1, COX20, MIR4677, C16orf82, MIR3916, ASRGL1, VN1R5, SCGB1D4, BEST1, MIR1908, FADS2, RAB3IL1, FADS1, AHCTF1,
SLC22A25, LINC02897, ZNF669, STX5, WDR74, NXF1, SLC25A45, TIGD3, DPF2, PLAAT4, LGALS12, PLAAT2, ZFTA, SPINDOC, RTN3, OR2B11, OR2C3, OR2W5, GCSAML-AS1, SPMIP3, ZNF496, DESI2, MYRF-AS1, MYRF, MAP4K2,
MEN1, SLC22A11, SLC22A12, RASGRP2, NRXN2, ZNF695, FADS3, SCCPDH, ZNF124, ZNF670, ZAN, OR2M1P, OR2T8, OR2L8, OR2W3, OR2AK2, CAPN1, OR2M5, ATL3, MARK2, RCOR2, SLC22A8, MTA2, EML3, OR4C46,
OR4A5, OR6F1, DRC8, OR13G1, NLRP3, MIR192, MIR194-2, TGIF2LY, CYB561A3, TMEM138, TMEM216, TKFC, DAGLA, VWCE, DDB1, OR2G2, GCSAML, OR2G3, CPSF7, LOC255654, MIR4488, SYT7, LRRC10B, SF1, PYGM,
EXO1, LOC339529, ZNF670-ZNF695, MIR1237, RPS6KA4, MAP1LC3C, OR11L1, OR14A16, OR2L2, BAD, GPR137, CCDC88B, KCNK4, PPP1R14B, TRMT112, ESRRA, PRDX5, CATSPERZ, OR2L5, OR2L1P, OR1C1, ZNF490, TFB2M, ZNF438, CHML,
TRIM49B, OR2G6, CNST, TRIM51G, RPLP0P2, SAXO4, FAM86C1P, MS4A13, INCENP, SLC15A3, PRPF19, TMEM109, TMEM132A, ZP1, PTGDR2, CCDC86, MS4A10, MS4A15, MS4A8, TRIM58, OR2L3, PLCB3, FKBP2, RPS7P5, CEP170,
NAA40, COX8A, FH, ATG2A, OPN3, CATSPERE, SLC22A24, DDX3Y, FOLH1, MS4A5, MS4A7, MS4A6E, OR2T1, OR4A15, TRIM51HP, OR4A16, CD5, LINC00301, OR2M2, OR2M3, OR2M4, OR2T12, OR2T33, FLRT1, NUDT22,
TRPT1, VEGFB, DNAJC4, GREM2, OR4C13, OR4C12, KMO, ATF7IP2, CACNA2D3, MS4A12, CTNNA3, TRIM64C, SDHAF2, MS4A14, OR2M7, OR14C36, OR2T6, BRD3OS, SCGB2A2, CD6, SPDYC, MIR3689D1, MIR3689D2, MIR3689C, MIR3689E,
MIR3689F, FCN2, MIR3689A, MIR3689B, FCN1, LOC646813, LOC401557, LOC100129216, NELL1, SDCCAG8, NUBP1, TVP23A, SKIC3, EMP2, MS4A6A, OR5AK2, OR5AK4P, OR2T4, VPS37C, MRPL16, FERMT3, PLAAT3, MS4A3, OOSP2, PGA5,
MS4A4A, OR5M1, OR8H2, OR8I2, OR4C16, RNU6ATAC, OR10V1, OR5AP2, OR5AR1, OR9G9, OR9G1, OR9G4, SASH1, MIR4669, MACROD1, STIP1, MS4A2, CBLIF, LAMTOR1, MIR3165, FOLR3, IL18BP, LOC100133315, RNF121, OR5D16,
TRIM51, OR10AG1, OR7E5P, OR5F1, OR5AS1, MIR3123, CIITA, TEKT5, OR5M10, LRRC55, APLNR, OR8H3, OR8K5, OR5J2, OR8J3, OR4C15, GAREM1, OR10V2P, OLFM1, OSBP, MIR3162, OR4D11, OR4D9, OR5AN1, OR5D18,
OR5L2, TCN1, FOLR2, FOLR1, OR5W2, OR5I1, INPPL1, PHOX2A, BRD3, MIR139, OR5M11, PRG2, PRG3, P2RX3, SSRP1, CNOT12, OR5T2, RXRA, WDR5, STX3, PATL1, FAM111A, MPEG1, DTX4, OR5A2,
OR5A1, OR4D10, OR5L1, OR5D14, OR5D13, ANAPC15, LRTOMT, NUMA1, ZNF479, OTUB1, WDR64, OR5M9, OR5M8, OR5M3, OR8U3, OR8U1, OR8J1, PCDH11Y, PDE2A, ARAP1, STARD10, MIR4692, CHRM3, SLC43A3, TIMM10,
SLC43A1, GLYATL1, FAM111B
